Organism: Xenopus tropicalis
Source: Gene Ontology annotations
Aspect: cellular component
Evidence codes: IBA biological aspect of ancestor; IEA electronic annotation

Genes annotated directly (3):
- uqcr11 (ubiquinol-cytochrome c reductase, complex III subunit XI): part of, IEA
- cox7a1 (cytochrome c oxidase subunit 7A1): part of, IBA
- cox7a2 (cytochrome c oxidase subunit 7A2): part of, IBA

Further genes annotated to more specific terms (89):
atp5f1a, atp5f1b, atp5f1c, atp5f1d, atp5f1e, atp5mc2, atp5mc3, atp5me, atp5mf, atp5mg, atp5pd, atp5pf, atp5po, ATP6, COX1, cox4i1, cox4i2, cox5a, cox5b, cox5b.2, cox6a1, cox6a2, cox6b1, cox6c, cox6cl,
cox7a2l, cox7b, cox7c, coxfa4, cyc1, dvl1, LOC100127750, LOC100495196, me1, mt-atp6, mt-co1, mt-co2, mt-cyb, mt-nd1, mt-nd2, mt-nd4, mt-nd4l, mt-nd5, mtnap1, ND3, ndufa10, ndufa11, ndufa12, ndufa13, ndufa2,
ndufa3, ndufa5, ndufa6, ndufa7, ndufa8, ndufab1, ndufaf2, ndufb1, ndufb10, ndufb2, ndufb3, ndufb4, ndufb5, ndufb6, ndufb7, ndufb9, ndufc2, ndufs1, ndufs2, ndufs3, ndufs4, ndufs6, ndufs7, ndufs8, ndufv1,
ndufv2, ndufv3, sdha, sdhb, sdhc, sdhd, uqcr10, uqcrb, uqcrc1, uqcrc2, uqcrfs1, uqcrh, uqcrq, XB5730115

GO term: respiratory chain complex
Any protein complex that is part of a respiratory chain.
Identifier: GO:0098803
Synonyms: respirasome
Parent terms: is a protein-containing complex
Child terms with annotated genes: proton-transporting ATP synthase complex (17); respiratory chain complex I (40); respiratory chain complex II (succinate dehydrogenase) (4); respiratory chain complex III (9); respiratory chain complex IV (21)
